# glyceraldehyde-3-phosphate dehydrogenase (NAD+) (phosphorylating) activity

Organism: Candida tropicalis MYA-3404
Source: Gene Ontology annotations
Aspect: molecular function
Evidence codes: IEA electronic annotation

Catalysis of the reaction: D-glyceraldehyde 3-phosphate + phosphate + NAD+ = 3-phospho-D-glyceroyl phosphate + NADH + H+.

Genes annotated directly (1):
- TDH3 (glyceraldehyde-3-phosphate dehydrogenase (phosphorylating)): enables, IEA

Identifier: GO:0004365
Parent terms: is a glyceraldehyde-3-phosphate dehydrogenase (phosphorylating, [NAD(P)+] ) activity
